Gene list: potassium
Species: Homo sapiens
Database: Harmonizome dataset Phosphosite Textmining Biological Term Annotations
Set type: biological term
Association: protein-biological term associations by occurrence of biological term in abstracts of publications describing phosphosite on protein
Measurement: association by text-mining

Genes (94):
- ABCC8 (ATP binding cassette subfamily C member 8)
- ABCC9 (ATP binding cassette subfamily C member 9)
- AKAP9 (A-kinase anchoring protein 9)
- AKT1 (AKT serine/threonine kinase 1)
- AKT3 (AKT serine/threonine kinase 3)
- AQP2 (aquaporin 2)
- ATP1A1 (ATPase Na+/K+ transporting subunit alpha 1)
- BAD (BCL2 associated agonist of cell death)
- CACNA1B (calcium voltage-gated channel subunit alpha1 B)
- CALM1 (calmodulin 1)
- CAMK2A (calcium/calmodulin dependent protein kinase II alpha)
- CAMK2B (calcium/calmodulin dependent protein kinase II beta)
- CEBPB (CCAAT enhancer binding protein beta)
- CFL1 (cofilin 1)
- CFTR (CF transmembrane conductance regulator)
- CNR1 (cannabinoid receptor 1)
- DNM1L (dynamin 1L)
- ENSA (endosulfine alpha)
- ESR1 (estrogen receptor 1)
- FMR1 (fragile X messenger ribonucleoprotein 1)
- FXYD1 (FXYD domain containing ion transport regulator 1)
- G6PD (glucose-6-phosphate dehydrogenase)
- GABBR2 (gamma-aminobutyric acid type B receptor subunit 2)
- GRIN2B (glutamate ionotropic receptor NMDA type subunit 2B)
- GRM7 (glutamate metabotropic receptor 7)
- GSK3A (glycogen synthase kinase 3 alpha)
- GSK3B (glycogen synthase kinase 3 beta)
- HNRNPL (heterogeneous nuclear ribonucleoprotein L)
- JUN (Jun proto-oncogene, AP-1 transcription factor subunit)
- KCNA1 (potassium voltage-gated channel subfamily A member 1)
- KCNA2 (potassium voltage-gated channel subfamily A member 2)
- KCNA3 (potassium voltage-gated channel subfamily A member 3)
- KCNA4 (potassium voltage-gated channel subfamily A member 4)
- KCNAB2 (potassium voltage-gated channel subfamily A regulatory beta subunit 2)
- KCNB1 (potassium voltage-gated channel subfamily B member 1)
- KCNC1 (potassium voltage-gated channel subfamily C member 1)
- KCNC3 (potassium voltage-gated channel subfamily C member 3)
- KCNC4 (potassium voltage-gated channel subfamily C member 4)
- KCND2 (potassium voltage-gated channel subfamily D member 2)
- KCNE1 (potassium voltage-gated channel subfamily E regulatory subunit 1)
- KCNE3 (potassium voltage-gated channel subfamily E regulatory subunit 3)
- KCNH2 (potassium voltage-gated channel subfamily H member 2)
- KCNIP3 (potassium voltage-gated channel interacting protein 3)
- KCNJ1 (potassium inwardly rectifying channel subfamily J member 1)
- KCNJ11 (potassium inwardly rectifying channel subfamily J member 11)
- KCNJ12 (potassium inwardly rectifying channel subfamily J member 12)
- KCNJ13 (potassium inwardly rectifying channel subfamily J member 13)
- KCNJ3 (potassium inwardly rectifying channel subfamily J member 3)
- KCNJ4 (potassium inwardly rectifying channel subfamily J member 4)
- KCNJ5 (potassium inwardly rectifying channel subfamily J member 5)
- KCNJ8 (potassium inwardly rectifying channel subfamily J member 8)
- KCNK18 (potassium two pore domain channel subfamily K member 18)
- KCNK2 (potassium two pore domain channel subfamily K member 2)
- KCNK3 (potassium two pore domain channel subfamily K member 3)
- KCNK9 (potassium two pore domain channel subfamily K member 9)
- KCNMA1 (potassium calcium-activated channel subfamily M alpha 1)
- KCNMB4 (potassium calcium-activated channel subfamily M regulatory beta subunit 4)
- KCNN2 (potassium calcium-activated channel subfamily N member 2)
- KCNN4 (potassium calcium-activated channel subfamily N member 4)
- KCNQ1 (potassium voltage-gated channel subfamily Q member 1)
- KCNQ2 (potassium voltage-gated channel subfamily Q member 2)
- KCNQ3 (potassium voltage-gated channel subfamily Q member 3)
- KCNT1 (potassium sodium-activated channel subfamily T member 1)
- LMTK1 (lemur tail kinase 1)
- MAPK1 (mitogen-activated protein kinase 1)
- MAPK14 (mitogen-activated protein kinase 14)
- MAPK3 (mitogen-activated protein kinase 3)
- MAPK8 (mitogen-activated protein kinase 8)
- MEF2D (myocyte enhancer factor 2D)
- MINK1 (misshapen like kinase 1)
- MSN (moesin)
- NACC1 (nucleus accumbens associated 1)
- NFKBIA (NFKB inhibitor alpha)
- NFKBIB (NFKB inhibitor beta)
- OPRK1 (opioid receptor kappa 1)
- OPRM1 (opioid receptor mu 1)
- PRKAA1 (protein kinase AMP-activated catalytic subunit alpha 1)
- PTK2 (protein tyrosine kinase 2)
- PTK2B (protein tyrosine kinase 2 beta)
- PTPRE (protein tyrosine phosphatase receptor type E)
- RAF1 (Raf-1 proto-oncogene, serine/threonine kinase)
- RGS10 (regulator of G protein signaling 10)
- RGS7 (regulator of G protein signaling 7)
- RPH3A (rabphilin 3A)
- RPS6KB1 (ribosomal protein S6 kinase B1)
- RYR2 (ryanodine receptor 2)
- SLC12A5 (solute carrier family 12 member 5)
- SLC9A3 (solute carrier family 9 member A3)
- SNAP25 (synaptosome associated protein 25)
- SRC (SRC proto-oncogene, non-receptor tyrosine kinase)
- STAT3 (signal transducer and activator of transcription 3)
- TH (tyrosine hydroxylase)
- TP53 (tumor protein p53)
- WNK4 (WNK lysine deficient protein kinase 4)
